Curated Gene Ontology annotations of one organism
Evidence codes: IDA direct assay

hemoglobin complex (cellular component, GO:0005833)
- hbb2 (Hemoglobin subunit beta-2): part of, IDA PMID:15340169
- hbb1 (Hemoglobin subunit beta-1): part of, IDA PMID:15340169
- hba (Hemoglobin subunit alpha): part of, IDA PMID:15340169

oxygen carrier activity (molecular function, GO:0005344)
- hbb2: enables, IDA PMID:15340169
- hbb1: enables, IDA PMID:15340169
- hba: enables, IDA PMID:15340169

oxygen transport (biological process, GO:0015671)
- hbb2: involved in, IDA PMID:15340169
- hbb1: involved in, IDA PMID:15340169
- hba: involved in, IDA PMID:15340169

Organism: Pseudaphritis urvillii
